Organism: Homo sapiens
Source: Comparative Toxicogenomics Database

Marker or mechanism genes (8):
- ADAMTSL2 (ADAMTS like 2): PMID 18677313
- L1CAM (L1 cell adhesion molecule): PMID 7920660
- LMNA (lamin A/C): PMID 15996213
- PAX3 (paired box 3): PMID 14556253
- PTHLH (parathyroid hormone like hormone): PMID 20170896
- SOX9 (SRY-box transcription factor 9): PMID 19639023
- TFAP2B (transcription factor AP-2 beta): PMID 10802654
- TP63 (tumor protein p63): PMID 11462173

Disease: Hand Deformities, Congenital
Identifier: MESH:D006228
